microRNA set: GO0050708 regulation of protein secretion
Species: Homo sapiens
Database: miEAA, miRWalk GO mature

microRNAs (10):
- hsa-miR-335-5p
- hsa-miR-23b-3p
- hsa-miR-98-5p
- hsa-miR-149-5p
- hsa-miR-155-5p
- hsa-miR-16-5p
- hsa-let-7b-5p
- hsa-miR-124-3p
- hsa-miR-877-3p
- hsa-miR-34a-5p
